# Potassium Channels

Organism: Rattus norvegicus
Source: Reactome, Enrichment Map gene sets
Note: members projected from human orthologs

Genes (95):
- Abcc8 (ATP binding cassette subfamily C member 8)
- Abcc9 (ATP binding cassette subfamily C member 9)
- Gabbr1 (gamma-aminobutyric acid type B receptor subunit 1)
- Gabbr2 (gamma-aminobutyric acid type B receptor subunit 2)
- Gnb1 (G protein subunit beta 1)
- Gnb2 (G protein subunit beta 2)
- Gnb3 (G protein subunit beta 3)
- Gnb4 (G protein subunit beta 4)
- Gnb5 (G protein subunit beta 5)
- Gng10-ps1 (G protein subunit gamma 10, pseudogene 1)
- Gng11 (G protein subunit gamma 11)
- Gng12 (G protein subunit gamma 12)
- Gng3 (G protein subunit gamma 3)
- Gng4 (G protein subunit gamma 4)
- Gng5 (G protein subunit gamma 5)
- Gng7 (G protein subunit gamma 7)
- Gng8 (G protein subunit gamma 8)
- Gngt1 (G protein subunit gamma transducin 1)
- Hcn1 (hyperpolarization-activated cyclic nucleotide-gated potassium channel 1)
- Hcn2 (hyperpolarization activated cyclic nucleotide gated potassium and sodium channel 2)
- Hcn3 (hyperpolarization-activated cyclic nucleotide-gated potassium channel 3)
- Hcn4 (hyperpolarization activated cyclic nucleotide-gated potassium channel 4)
- Kcna1 (potassium voltage-gated channel subfamily A member 1)
- Kcna10 (potassium voltage-gated channel subfamily A member 10)
- Kcna2 (potassium voltage-gated channel subfamily A member 2)
- Kcna3 (potassium voltage-gated channel subfamily A member 3)
- Kcna4 (potassium voltage-gated channel subfamily A member 4)
- Kcna5 (potassium voltage-gated channel subfamily A member 5)
- Kcna6 (potassium voltage-gated channel subfamily A member 6)
- Kcna7 (potassium voltage-gated channel subfamily A member 7)
- Kcnab1 (potassium voltage-gated channel subfamily A regulatory beta subunit 1)
- Kcnab2 (potassium voltage-gated channel subfamily A regulatory beta subunit 2)
- Kcnab3 (potassium voltage-gated channel subfamily A regulatory beta subunit 3)
- Kcnb1 (potassium voltage-gated channel subfamily B member 1)
- Kcnb2 (potassium voltage-gated channel subfamily B member 2)
- Kcnc1 (potassium voltage-gated channel subfamily C member 1)
- Kcnc2 (potassium voltage-gated channel subfamily C member 2)
- Kcnc3 (potassium voltage-gated channel subfamily C member 3)
- Kcnc4 (potassium voltage-gated channel subfamily C member 4)
- Kcnd1 (potassium voltage-gated channel subfamily D member 1)
- Kcnd2 (potassium voltage-gated channel subfamily D member 2)
- Kcnd3 (potassium voltage-gated channel subfamily D member 3)
- Kcnf1 (potassium voltage-gated channel modifier subfamily F member 1)
- Kcng1 (potassium voltage-gated channel modifier subfamily G member 1)
- Kcng2 (potassium voltage-gated channel modifier subfamily G member 2)
- Kcng3 (potassium voltage-gated channel modifier subfamily G member 3)
- Kcng4 (potassium voltage-gated channel modifier subfamily G member 4)
- Kcnh1 (potassium voltage-gated channel subfamily H member 1)
- Kcnh2 (potassium voltage-gated channel subfamily H member 2)
- Kcnh3 (potassium voltage-gated channel subfamily H member 3)
- Kcnh4 (potassium voltage-gated channel subfamily H member 4)
- Kcnh5 (potassium voltage-gated channel subfamily H member 5)
- Kcnh6 (potassium voltage-gated channel subfamily H member 6)
- Kcnh7 (potassium voltage-gated channel subfamily H member 7)
- Kcnh8 (potassium voltage-gated channel subfamily H member 8)
- Kcnj1 (potassium inwardly-rectifying channel, subfamily J, member 1)
- Kcnj10 (potassium inwardly-rectifying channel, subfamily J, member 10)
- Kcnj11 (potassium inwardly-rectifying channel, subfamily J, member 11)
- Kcnj12 (potassium inwardly-rectifying channel, subfamily J, member 12)
- Kcnj14 (potassium inwardly-rectifying channel, subfamily J, member 14)
- Kcnj15 (potassium inwardly-rectifying channel, subfamily J, member 15)
- Kcnj16 (potassium inwardly-rectifying channel, subfamily J, member 16)
- Kcnj2 (potassium inwardly-rectifying channel, subfamily J, member 2)
- Kcnj3 (potassium inwardly-rectifying channel, subfamily J, member 3)
- Kcnj4 (potassium inwardly-rectifying channel, subfamily J, member 4)
- Kcnj5 (potassium inwardly-rectifying channel, subfamily J, member 5)
- Kcnj6 (potassium inwardly-rectifying channel, subfamily J, member 6)
- Kcnj8 (potassium inwardly-rectifying channel, subfamily J, member 8)
- Kcnj9 (potassium inwardly-rectifying channel, subfamily J, member 9)
- Kcnk1 (potassium two pore domain channel subfamily K member 1)
- Kcnk10 (potassium two pore domain channel subfamily K member 10)
- Kcnk13 (potassium two pore domain channel subfamily K member 13)
- Kcnk16 (potassium two pore domain channel subfamily K member 16)
- Kcnk18 (potassium two pore domain channel subfamily K member 18)
- Kcnk2 (potassium two pore domain channel subfamily K member 2)
- Kcnk4 (potassium two pore domain channel subfamily K member 4)
- Kcnk6 (potassium two pore domain channel subfamily K member 6)
- Kcnk7 (potassium two pore domain channel subfamily K member 7)
- Kcnk9 (potassium two pore domain channel subfamily K member 9)
- Kcnma1 (potassium calcium-activated channel subfamily M alpha 1)
- Kcnmb1 (potassium calcium-activated channel subfamily M regulatory beta subunit 1)
- Kcnmb2 (potassium calcium-activated channel subfamily M regulatory beta subunit 2)
- Kcnmb3 (potassium calcium-activated channel subfamily M regulatory beta subunit 3)
- Kcnmb4 (potassium calcium-activated channel subfamily M regulatory beta subunit 4)
- Kcnn1 (potassium calcium-activated channel subfamily N member 1)
- Kcnn2 (potassium calcium-activated channel subfamily N member 2)
- Kcnn3 (potassium calcium-activated channel subfamily N member 3)
- Kcnn4 (potassium calcium-activated channel subfamily N member 4)
- Kcnq1 (potassium voltage-gated channel subfamily Q member 1)
- Kcnq5 (potassium voltage-gated channel subfamily Q member 5)
- Kcns1 (potassium voltage-gated channel, modifier subfamily S, member 1)
- Kcns2 (potassium voltage-gated channel, modifier subfamily S, member 2)
- Kcns3 (potassium voltage-gated channel, modifier subfamily S, member 3)
- Kcnv1 (potassium voltage-gated channel modifier subfamily V member 1)
- Kcnv2 (potassium voltage-gated channel modifier subfamily V member 2)

Identifier: 10185849
